GO term: 3-beta-hydroxy-Delta5-steroid dehydrogenase (NAD+) activity
Species: Caenorhabditis elegans
Database: Gene Ontology annotations
Description: Catalysis of the reaction: a 3-beta-hydroxy-Delta(5)-steroid + NAD+ = a 3-oxo-Delta(5)-steroid + NADH + H+. Also acts on on 3-beta-hydroxypregn-5-en-20-one to form progesterone.
Identifier: GO:0003854
Synonyms: 3-beta-hydroxy-D5-steroid dehydrogenase activity
Parent terms: is a steroid dehydrogenase activity, acting on the CH-OH group of donors, NAD or NADP as acceptor
Aspect: molecular function
Evidence codes: IEA electronic annotation; IMP mutant phenotype

Genes annotated directly (1):
- hsd-1 (3beta-hydroxysteroid dehydrogenase/Delta(5)-Delta(4) isomerase 1): enables, IMP PMID:18495818; IEA
